Organism: Schizosaccharomyces pombe
Source: PomBase single-locus phenotype annotations

Genes whose perturbation gives this phenotype (1):
- pst1 (Clr6 I prime and Rpd3L histone deacetylase complex subunit Pst1): pst1-1 (partial_amino_acid_deletion, Not assayed or wild type, gel electrophoresis) PMID:10022921

Phenotype: normal level of transposon-derived cDNA in cell
A cell phenotype observed in the vegetative growth phase of the life cycle in which the amount of cDNA derived from transposon-encoded genes measured in a cell is normal (i.e. indistinguishable from wild type).
Identifier: FYPO:0003774
Synonyms: normal cellular level of transposon-derived cDNA; normal level of transposon-derived cDNA in cell during vegetative growth
Parent terms: is a normal level of substance in cell during vegetative growth
